Organism: Mus musculus
Source: Enrichr library Azimuth 2023
Set type: marker genes of a cell type
Resource: https://azimuth.hubmapconsortium.org/

Genes (9):
Fgf13, Gm16083, Lamp5, Npsr1, Nxph1, Pax6, Ptprm, Reln, Scrg1

Gene set: Mouse Motor Cortex-cluster-Lamp5+ Pax6+ GABAergic Neuron
